Disease: Familial hyperprolactinemia
Species: Homo sapiens
Database: Orphanet rare diseases and associated genes
Description: Familial hyperprolactinemia is a rare, genetic endocrine disorder characterized by persistently high prolactin serum levels (not associated with gestation, puerperium, drug intake or pituitary tumor) in multiple members of a family. Clinically it manifests with signs usually observed in hyperprolactinemia, which are: secondary medroxyprogesterone acetate (MPA)-negative amenorrhea and galactorrhea in female patients, and hypogonadism and decreased testosterone level-driven sexual dysfunction in male patients. Oligomenorrhea and primary infertility have also been reported in some female patients.
Identifier: ORPHA:397685
Parent terms: is a Rare genetic hypothalamic or pituitary disease; is a Rare male infertility due to hypothalamic-pituitary-gonadal axis disorder of genetic origin; is a Rare female infertility due to hypothalamic-pituitary-gonadal axis disorder of genetic origin; is a Hyperpituitarism; is a Rare male infertility due to hypothalamic-pituitary-gonadal axis disorder; is a Rare female infertility due to hypothalamic-pituitary-gonadal axis disorder

Associated genes (1):
- PRLR (prolactin receptor): disease-causing germline mutation(s) (loss of function), PMID:24195502
